positive regulation of intracellular cholesterol transport
Macaca mulatta, Gene Ontology annotations

Any process that activates or increases the frequency, rate or extent of the directed movement of cholesterol within cells.

Identifier: GO:0032385
Synonyms: up regulation of intracellular cholesterol transport; up-regulation of intracellular cholesterol transport; upregulation of intracellular cholesterol transport
Parent terms: is a positive regulation of cholesterol transport; is a positive regulation of intracellular sterol transport; is a regulation of intracellular cholesterol transport
Regulates: positively regulates intracellular cholesterol transport
Child terms with annotated genes: positive regulation of receptor-mediated endocytosis involved in cholesterol transport (2)
Aspect: biological process
Evidence codes: IEA electronic annotation

Genes annotated directly (1):
- SCP2 (sterol carrier protein 2): involved in, IEA

Further genes annotated to more specific terms (2):
ANXA2 LDLRAP1
